Phenotype: Elevated circulating guanidinoacetic acid concentration
Species: Homo sapiens
Database: Human Phenotype Ontology gene annotations
Description: Concentration of guanidinoacetic acid in the blood circulation is above the upper limit of normal.
Identifier: HP:0034321
Synonyms: Increased circulating guanidinoacetic acid concentration
Parent terms: is a Abnormal circulating proteinogenic amino acid derivative concentration

Genes with this phenotype in their diseases (1):
- GAMT (guanidinoacetate N-methyltransferase): guanidinoacetate methyltransferase deficiency (OMIM:612736, 4/4)
